# T cell chemotaxis

Organism: Bos taurus
Source: Gene Ontology annotations
Aspect: biological process
Evidence codes: IBA biological aspect of ancestor; IEA electronic annotation; ISS sequence or structural similarity

The directed movement of a T cell in response to an external stimulus. A T cell is a type of lymphocyte whose defining characteristic is the expression of a T cell receptor complex.

Genes annotated directly (3):
- CCL3 (chemokine (C-C motif) ligand 3): involved in, ISS
- CXCL16 (C-X-C motif chemokine ligand 16): involved in, IBA
- GPR183 (G protein-coupled receptor 183): involved in, ISS; IEA

Genes annotated directly: involved in, IEA (4):
- SLC12A2 (solute carrier family 12 member 2)
- CXCL11 (C-X-C motif chemokine ligand 11)
- CXCL10 (C-X-C motif chemokine ligand 10)
- CCL26 (C-C motif chemokine ligand 26)

Identifier: GO:0010818
Synonyms: T-cell chemotaxis
Parent terms: is a lymphocyte chemotaxis; is a T cell migration
